Disease: osteogenesis imperfecta type 7
Species: Homo sapiens
Database: Alliance of Genome Resources disease annotations
Description: An osteogenesis imperfecta that has material basis in mutation in the CRTAP gene on chromosome 3p22.
Identifier: DOID:0110337
Synonyms: OI2B; OI7; OI, Type VII; Osteogenesis imperfecta, perinatal lethal, autosomal recessive; osteogenesis imperfecta, type 2B; osteogenesis imperfecta, type IIB
Parent terms: is a autosomal recessive disease; is a osteogenesis imperfecta
Evidence codes: IAGP association of genotype and phenotype; IEA electronic annotation

Associated genes (1):
- CRTAP (cartilage associated protein): implicated, IAGP | implicated via orthology, IEA based on Crtap (Mmu)
